Set: abnormal seizure response to pharmacological agent
Species: Mus musculus (genes given as human orthologs)
Database: Harmonizome dataset MPO Gene-Phenotype Associations
Description: anomaly in the seizure activity response that is brought about by treatment with pharmacological agents (Mammalian Phenotype Ontology, MP_0000950)
Link: http://www.informatics.jax.org/searches/Phat.cgi?id=MP:0000950
Set type: phenotype
Association: gene-phenotype associations from phenotyping studies of knockout mice
Measurement: association by various assays depending on phenotype

Genes (108):
- SLC10A4 (solute carrier family 10 member 4)
- NOS2 (nitric oxide synthase 2)
- MAPT (microtubule associated protein tau)
- PDYN (prodynorphin)
- ADAMTS4 (ADAM metallopeptidase with thrombospondin type 1 motif 4)
- TRPC5 (transient receptor potential cation channel subfamily C member 5)
- OPRD1 (opioid receptor delta 1)
- LHX6 (LIM homeobox 6)
- LGI1 (leucine rich glioma inactivated 1)
- SYNGAP1 (synaptic Ras GTPase activating protein 1)
- GRIN1 (glutamate ionotropic receptor NMDA type subunit 1)
- NPY (neuropeptide Y)
- CLCN3 (Cl-/H+ antiporter 3)
- CNR1 (cannabinoid receptor 1)
- CKB (creatine kinase B)
- AIFM1 (apoptosis inducing factor mitochondria associated 1)
- KCNH3 (potassium voltage-gated channel subfamily H member 3)
- PLCL1 (phospholipase C like 1 (inactive))
- GDI1 (GDP dissociation inhibitor 1)
- ARX (aristaless related homeobox)
- CACNA1G (calcium voltage-gated channel subunit alpha1 G)
- PCMT1 (protein-L-isoaspartate (D-aspartate) O-methyltransferase)
- FZD9 (frizzled class receptor 9)
- KCNJ6 (potassium inwardly rectifying channel subfamily J member 6)
- MAPK10 (mitogen-activated protein kinase 10)
- SCN1A (sodium voltage-gated channel alpha subunit 1)
- KCNQ2 (potassium voltage-gated channel subfamily Q member 2)
- BSN (bassoon presynaptic cytomatrix protein)
- SCN2B (sodium voltage-gated channel beta subunit 2)
- GRIA4 (glutamate ionotropic receptor AMPA type subunit 4)
- DRD2 (dopamine receptor D2)
- PPP1R9B (protein phosphatase 1 regulatory subunit 9B)
- CIT (citron rho-interacting serine/threonine kinase)
- JUN (Jun proto-oncogene, AP-1 transcription factor subunit)
- GRIA3 (glutamate ionotropic receptor AMPA type subunit 3)
- KCNK2 (potassium two pore domain channel subfamily K member 2)
- SLC18A3 (solute carrier family 18 member A3)
- MC2R (melanocortin 2 receptor)
- GLRA1 (glycine receptor alpha 1)
- GLRA3 (glycine receptor alpha 3)
- GRM7 (glutamate metabotropic receptor 7)
- SLC1A2 (solute carrier family 1 member 2)
- HTR1A (5-hydroxytryptamine receptor 1A)
- CHRNA4 (cholinergic receptor nicotinic alpha 4 subunit)
- AVPR1B (arginine vasopressin receptor 1B)
- STAM (signal transducing adaptor molecule)
- AKT3 (AKT serine/threonine kinase 3)
- TRIM3 (tripartite motif containing 3)
- GFAP (glial fibrillary acidic protein)
- KCNC2 (potassium voltage-gated channel subfamily C member 2)
- SZT2 (SZT2 subunit of KICSTOR complex)
- GRIK2 (glutamate ionotropic receptor kainate type subunit 2)
- CACNA2D2 (calcium voltage-gated channel auxiliary subunit alpha2delta 2)
- SLC12A6 (solute carrier family 12 member 6)
- FGF7 (fibroblast growth factor 7)
- FGF14 (fibroblast growth factor 14)
- NEUROD2 (neuronal differentiation 2)
- FGF22 (fibroblast growth factor 22)
- PRICKLE2 (prickle planar cell polarity protein 2)
- GRM5 (glutamate metabotropic receptor 5)
- KCNA1 (potassium voltage-gated channel subfamily A member 1)
- SLC4A3 (solute carrier family 4 member 3)
- NRP2 (neuropilin 2)
- NR4A3 (nuclear receptor subfamily 4 group A member 3)
- CHRNA7 (cholinergic receptor nicotinic alpha 7 subunit)
- SLC1A3 (solute carrier family 1 member 3)
- RYR2 (ryanodine receptor 2)
- SLC9A6 (solute carrier family 9 member A6)
- KLK8 (kallikrein related peptidase 8)
- PLCB1 (phospholipase C beta 1)
- AMPH (amphiphysin)
- GABRG2 (gamma-aminobutyric acid type A receptor subunit gamma2)
- CNTN2 (contactin 2)
- GABRA1 (gamma-aminobutyric acid type A receptor subunit alpha1)
- SLC4A10 (solute carrier family 4 member 10)
- PLAUR (plasminogen activator, urokinase receptor)
- SLC7A8 (solute carrier family 7 member 8)
- BHLHE40 (basic helix-loop-helix family member e40)
- HTR7 (5-hydroxytryptamine receptor 7)
- MT3 (metallothionein 3)
- P2RX6 (purinergic receptor P2X 6)
- KCNA2 (potassium voltage-gated channel subfamily A member 2)
- SLC12A5 (solute carrier family 12 member 5)
- PTGS2 (prostaglandin-endoperoxide synthase 2)
- FAIM2 (Fas apoptotic inhibitory molecule 2)
- NPY2R (neuropeptide Y receptor Y2)
- SERPINE2 (serpin family E member 2)
- HCN2 (hyperpolarization activated cyclic nucleotide gated potassium and sodium channel 2)
- PANX1 (pannexin 1)
- HCRTR1 (hypocretin receptor 1)
- PDE8A (phosphodiesterase 8A)
- IMPA1 (inositol monophosphatase 1)
- MECP2 (methyl-CpG binding protein 2)
- CDK5R1 (cyclin dependent kinase 5 regulatory subunit 1)
- HTR4 (5-hydroxytryptamine receptor 4)
- PTPRO (protein tyrosine phosphatase receptor type O)
- GRIK5 (glutamate ionotropic receptor kainate type subunit 5)
- SLC6A11 (solute carrier family 6 member 11)
- CHRNA5 (cholinergic receptor nicotinic alpha 5 subunit)
- SCN8A (sodium voltage-gated channel alpha subunit 8)
- CHRNB4 (cholinergic receptor nicotinic beta 4 subunit)
- SEZ6 (seizure related 6 homolog)
- GAL (galanin and GMAP prepropeptide)
- EFHC1 (EF-hand domain containing 1)
- HTR2C (5-hydroxytryptamine receptor 2C)
- AKAP5 (A-kinase anchoring protein 5)
- AP3M2 (adaptor related protein complex 3 subunit mu 2)
- CLN3 (CLN3 lysosomal/endosomal transmembrane protein, battenin)
